Organism: Rattus norvegicus
Source: miEAA, miRWalk GO mature

microRNAs (1):
rno-miR-132-3p

microRNA set: GO0005261 cation channel activity
